Eosinophilic dermal infiltration
Homo sapiens, Human Phenotype Ontology gene annotations

Presence of abnormally increased amounts of intraepidermal inflammatory cells with a predominance of eosinophils.

Identifier: HP:0032022
Synonyms: Eosinophilic dermatitis
Parent terms: is a Inflammatory abnormality of the skin

Genes with this phenotype in their diseases (3):
- DCLRE1C (DNA cross-link repair 1C): Omenn syndrome (OMIM:603554, 2/2)
- RAG1 (recombination activating 1): Omenn syndrome (OMIM:603554, 2/2)
- RAG2 (recombination activating 2): Omenn syndrome (OMIM:603554, 2/2)
